# organelle

Organism: Drosophila melanogaster
Source: FlyBase phenotype annotations (phenotypic class, or the anatomical structure affected)

Genes whose perturbation gives this phenotype (1):
- CG5608 (uncharacterized protein): CG5608<d05045> (third instar larval stage) PMID:26662798
